cortical cytoskeleton (GO:0030863)
Caenorhabditis elegans, WormEnrichr library GO Cellular Component 2018

Set type: genes annotated to a Gene Ontology cellular component

Genes (12):
- W07G1.1 (Doublecortin domain-containing protein)
- cas-1 (Adenylyl cyclase-associated protein;C-CAP/cofactor C-like domain-containing protein)
- C06C3.3 (Doublecortin domain-containing protein)
- nab-1 (Neurabin-1)
- lgl-1 (Lethal giant larvae homologue 2 domain-containing protein)
- aipl-1 (Anaphase-promoting complex subunit 4-like WD40 domain-containing protein)
- pkc-3 (Protein kinase C-like 3)
- Y65B4A.4 (uncharacterized protein)
- cas-2 (C-CAP/cofactor C-like domain-containing protein)
- wsp-1 (CRIB domain-containing protein)
- unc-78 (Actin-interacting protein 1)
- rpi-1 (Protein rpi-1)
